pyrimidine ribonucleotides de novo biosynthesis
Mus musculus, MouseCyc, ConsensusPathDB

Genes (13):
Cad, Cps1, Ctps1, Ctps2, Nme1, Nme2, Nme3, Nme4, Nme5, Nme6, Nme7, Rp2, Umps
